GO term: semaphorin-plexin signaling pathway
Species: Rattus norvegicus
Database: Gene Ontology annotations
Description: The series of molecular signals generated as a consequence of a semaphorin receptor (composed of a plexin and a neurophilin) binding to a semaphorin ligand.
Identifier: GO:0071526
Synonyms: semaphorin-plexin signalling pathway
Parent terms: is a cell surface receptor signaling pathway
Aspect: biological process
Evidence codes: IBA biological aspect of ancestor; IEA electronic annotation; IMP mutant phenotype; ISO sequence orthology; ISS sequence or structural similarity

Genes annotated directly (12):
- Sema5a (semaphorin 5A): involved in, ISS; IBA; ISO
- Plxnd1 (plexin D1): acts upstream of or within, ISO | involved in, IEA; IBA; ISO
- Nrp1 (neuropilin 1): acts upstream of or within, ISO | involved in, ISO
- Sh3bp1 (SH3-domain binding protein 1): involved in, ISS; ISO
- Arhgdia (Rho GDP dissociation inhibitor alpha): involved in, ISS; ISO
- Plxnc1 (plexin C1): involved in, IEA
- Rac1 (Rac family small GTPase 1): involved in, IMP PMID:20696765
- Plxna4 (plexin A4): acts upstream of or within, ISO | involved in, IEA; IBA; ISO
- Met (MET proto-oncogene, receptor tyrosine kinase): involved in, IEA; ISS; ISO
- Sema3a (semaphorin 3A): acts upstream of or within, ISO | involved in, IBA; ISO
- Plxnb3 (plexin B3): involved in, IMP PMID:20696765; IEA; IBA; ISO
- Tyrobp (transmembrane immune signaling adaptor Tyrobp): involved in, ISS; ISO

Genes annotated directly: involved in, IBA; IEA; ISO (6):
- Sema3c (semaphorin 3C)
- Sema4a (semaphorin 4A)
- Sema3e (semaphorin 3E)
- Sema6d (semaphorin 6D)
- Sema4d (semaphorin 4D)
- Sema3f (semaphorin 3F)

Genes annotated directly: involved in, IBA (10):
- Sema3b (semaphorin 3B)
- Sema3d (semaphorin 3D)
- Sema3g (semaphorin 3G)
- Sema4b (semaphorin 4B)
- Sema4f (semaphorin 4F)
- Sema4g (semaphorin 4G)
- Sema5b (semaphorin 5B)
- Sema6b (semaphorin 6B)
- Sema6c (semaphorin 6C)
- Sema7a (semaphorin 7A (John Milton Hagen blood group))

Genes annotated directly: involved in, IEA; IBA; ISO (4):
- Plxnb1 (plexin B1)
- Plxna3 (plexin A3)
- Plxna2 (plexin A2)
- Plxnb2 (plexin B2)

Genes annotated directly: involved in, ISO (9):
- Crmp1 (collapsin response mediator protein 1)
- Ece1 (endothelin converting enzyme 1)
- Ednra (endothelin receptor type A)
- Erbb2 (erb-b2 receptor tyrosine kinase 2)
- Kdr (kinase insert domain receptor)
- Mef2c (myocyte enhancer factor 2C)
- Nrp2 (neuropilin 2)
- Rhoa (ras homolog family member A)
- Sema6a (semaphorin 6A)

Genes annotated directly: involved in, IEA; ISO (6):
- Edn1 (endothelin 1)
- Plxna1 (plexin A1)
- Sema4c (semaphorin 4C)
- Trem2 (triggering receptor expressed on myeloid cells 2)
- Farp2 (FERM, ARH/RhoGEF and pleckstrin domain protein 2)
- Flna (filamin A)
